microRNA set: RP11-227D13.1
Species: Homo sapiens
Database: miEAA, NPInter mature

microRNAs (1):
hsa-miR-106a-3p
